Organism: Arabidopsis thaliana
Source: Gene Ontology annotations
Aspect: molecular function
Evidence codes: IBA biological aspect of ancestor; IDA direct assay; IEA electronic annotation; ISS sequence or structural similarity

Genes annotated directly (6):
- ABCB1 (ATP binding cassette subfamily B1): enables, IEA; ISS PMID:38513023
- ABCB19 (ATP binding cassette subfamily B19): enables, IDA PMID:38513023; IEA
- ABCC1 (multidrug resistance-associated protein 1): enables, IDA PMID:36121340; IEA; IBA
- ABCC14 (multidrug resistance-associated protein 10): enables, IDA PMID:36121340; IEA; IBA
- ABCC2 (multidrug resistance-associated protein 2): enables, IDA PMID:36121340; IEA; IBA
- ABCG14 (ATP-binding cassette 14): enables, IDA PMID:36307987; IEA

Genes annotated directly: enables, IEA (86):
- AT3G30875 (miscRNA)
- ABCB3 (P-glycoprotein 3)
- ABCG16
- ABCG41 (pleiotropic drug resistance 13)
- ABCB2 (P-glycoprotein 2)
- ABCG30 (pleiotropic drug resistance 2)
- ABCB12 (P-glycoprotein 12)
- NAP12 (non-intrinsic ABC protein 12)
- ABCB18 (P-glycoprotein 18)
- ABCD2
- ABCG35 (pleiotropic drug resistance 7)
- ABCB24
- ABCA4 (ATP binding cassette subfamily A4)
- ABCA3 (ABC2 homolog 2)
- ABCA10 (ABC2 homolog 14)
- ABCG38 (pleiotropic drug resistance 10)
- ABCG42
- ABCG11 (white-brown complex-like protein)
- ABCB27
- ABCG9
- ABCG39 (pleiotropic drug resistance 11)
- ABCG8
- ABCG1
- NAP5 (non-intrinsic ABC protein 5)
- ABCB4 (ATP binding cassette subfamily B4)
- ABCG29 (pleiotropic drug resistance 1)
- ABCG28
- ABCG6
- ABCG19 (white-brown complex homolog 19)
- ABCG27
- ABCG31 (pleiotropic drug resistance 3)
- ABCG2
- ABCG13
- PGP10 (P-glycoprotein 10)
- ABCG37 (pleiotropic drug resistance 9)
- ABCG20
- ABCA6 (ABC2 homolog 5)
- ABCG15
- ABCB7 (P-glycoprotein 7)
- PEN3
- ABCB22
- ABCG43
- ABCG26
- ABCB26
- ABCB9 (P-glycoprotein 9)
- ABCA8 (ABC2 homolog 7)
- ABCG10
- ABCG5
- ABCB11 (P-glycoprotein 11)
- ABCB29 (ABC2 homolog 12)
- ABCB25
- ABCB21 (P-glycoprotein 21)
- ABCG4
- ABCB20 (P-glycoprotein 20)
- ABCB6 (P-glycoprotein 6)
- ABCG34 (pleiotropic drug resistance 6)
- ABCG32 (pleiotropic drug resistance 4)
- ABCA11 (ABC2 homolog 15)
- ABCG25 (ATP-binding cassette family G25)
- ABCA7 (ABC2 homolog 6)
- ABCA2 (ATP-binding cassette A2)
- ABCG7
- ABCG12
- ABCG22
- ABCG21
- ABCB23
- ABCG18
- ABCB5 (P-glycoprotein 5)
- ABCG17
- ABCG23
- ABCD1
- ABCB28 (non-intrinsic ABC protein 8)
- ABCA1 (ATP-binding cassette A1)
- ABCB15
- ABCG33 (pleiotropic drug resistance 5)
- ABCA12 (ABC2 homolog 16)
- ABCB17 (P-glycoprotein 17)
- ABCB16 (P-glycoprotein 16)
- ABCG3
- ABCA9 (ABC2 homolog 11)
- ABCG40 (pleiotropic drug resistance 12)
- ABCA5 (ABC2 homolog 4)
- ABCC13 (multidrug resistance-associated protein 11)
- ABCB14 (P-glycoprotein 14)
- ABCB13 (P-glycoprotein 13)
- ABCG24 (P-loop containing nucleoside triphosphate hydrolases superfamily protein)

Genes annotated directly: enables, IEA; IBA (11):
- ABCC10 (multidrug resistance-associated protein 14)
- ABCC11 (multidrug resistance-associated protein 12)
- ABCC12 (multidrug resistance-associated protein 13)
- ABCC15 (multidrug resistance-associated protein 15)
- ABCC3 (multidrug resistance-associated protein 3)
- ABCC4 (multidrug resistance-associated protein 4)
- ABCC5 (multidrug resistance-associated protein 5)
- ABCC6 (multidrug resistance-associated protein 8)
- ABCC7 (multidrug resistance-associated protein 7)
- ABCC8 (multidrug resistance-associated protein 6)
- ABCC9 (multidrug resistance-associated protein 9)

Further genes annotated to more specific terms (6):
ABCI1, AT1G02260, CAD1, ECA3, TIM44-1, TIM44-2

GO term: ABC-type transporter activity
Primary active transporter characterized by two nucleotide-binding domains and two transmembrane domains. Uses the energy generated from ATP hydrolysis to drive the transport of a substance across a membrane.
Identifier: GO:0140359
Synonyms: ABC transporter; ABC-type efflux permease activity; ABC-type efflux porter activity; ABC-type transmembrane transporter activity; ABC-type uptake permease activity; ATP binding cassette transporter
Parent terms: is a ATPase-coupled transmembrane transporter activity
Child terms with annotated genes: ABC-type xenobiotic transporter activity (16); ABC-type manganese transporter activity (1); ABC-type oligopeptide transporter activity (1); ABC-type glutathione S-conjugate transporter activity (1); ABC-type cadmium transporter activity (1); ABC-type heme transporter activity (1); ABC-type protein transporter activity (2); ABC-type fatty-acyl-CoA transporter activity (1); ABC-type phytochelatin transporter activity (2); ABC-type indole transporter activity (1)
